microRNA set: chr14 113101078 113119633
Species: Rattus norvegicus
Database: miEAA, miRBase Cluster precursor

microRNAs (3):
- rno-mir-216a
- rno-mir-216b
- rno-mir-217
